Organism: Homo sapiens
Source: Enrichr library Rummagene signatures
Set type: gene sets mined from supplementary tables of open-access papers
Resource: https://rummagene.com/

Labelled up (514):
GCN1, NIPA2, RAB6D, BRCA1, PGK1, DDX54, SREK1, PXDN, NAA25, AMD1, SEC24B, FKBP5, USP22, MATR3, CDC50A, HACL1, MYO1E, ADGRL3, NUFIP2, MTF2, COPS3, TRAF3, SBNO2, URB1, RBM17,
NBN, COG3, ROBO2, DGKD, GABPB1, PSME4, STAMBPL1, FUS, SEC24C, TLE1, CCNK, ATP6V1C1, PTGES3, VDAC1, MTMR3, FAM13B, RIPOR1, ANO6, SBF2, RRP12, EPS15, SNW1, ZCCHC14, TUT1, TRIM71,
MED17, PARP1, HIPK1, WDR47, ITPKB, BHLHE40, TRIOBP, LITAF, PRPF19, PPP4C, TOP2B, CDH11, PSMD12, POLR3H, BRCA2, HMGCS1, CCDC88C, WAPL, XRN2, SCAF4, SBNO1, SNAPC1, ZBTB17, ZC3HAV1, MED26,
USP36, GTF2B, CYTH1, VOPP1, TSHZ3, CDC123, PYM1, KRT8, NRBP1, AARS1, TNRC18, FANCC, MAP1B, BRIP1, EEF1A1, NUP153, WDR82, PHF5A, NPAT, SLC2A1, WDR26, LONP1, GTPBP4, FLT1, SH3PXD2A,
TFAM, SDC4, SNRNP200, EIF3I, DDX10, SLC4A7, EZR, MYOF, FBXO5, ENC1, ZRSR2, TNKS2, PDE7A, COP1, RCOR1, TKT, SH2D3C, CORO1C, BICD2, LMO4, TAF1, FXR1, PTPN23, NCKAP1, GPBP1L1,
MYH10, ABHD2, IGF2BP2, RREB1, KAT6B, EPRS1, CACNA1H, SRSF6, BRF1, VPS37B, MSH6, CHEK1, U2AF2, STAG1, PTPRJ, CASC3, RACK1, ITPR1, PCNA, ILK, KYAT3, CEBPZ, PXN, ANKFY1, NCOA7,
RPL11, BRD7, TRAM2, PSMA2, ZMYM3, RPS19, SLC15A4, OSBPL3, FARSB, SMARCD3, KMT5B, EIF4A3, TACC2, ANKHD1, MDN1, MAP3K5, RPA2, XBP1, SLC6A6, CBFA2T3, ASCC3, SSH2, ERBIN, ARHGEF10, EDEM1,
WDR33, ELAVL2, YPEL5, FLRT2, SYNE2, MARK3, MCM6, HNRNPK, SMU1, KAT8, CDV3, FLCN, BCL10, SRSF7, EIF4E, TMEM41A, NFKBIE, RUNX2, CAMTA1, CD81, PHF2, RBMS1, RIN2, SYNE1, RORA,
SIK3, TENT4A, IKZF3, DNAJC13, HIRA, NRIP1, ZFX, PALM2AKAP2, LRIG1, MMS19, PSMD7, SDHB, CRKL, PRPF8, NR6A1, TNPO3, PPP2CA, ZC3H7A, BANP, CCDC12, FOXN3, NUP85, ARHGEF10L, VCPIP1, AGAP1,
VAV2, PHACTR4, KMT5A, ZRSR2P1, NFATC3, RAP1A, CBLL1, KHDRBS1, ESYT2, CCT3, ELF3, CUL1, FBL, DNMT3B, DDB1, LAPTM5, TMEM87A, CACNA1E, TXNDC11, CAND2, NFYA, CDC16, RPS6KA2, CASZ1, KCNH2,
EPHA7, PELP1, EIF2S2, ZRANB2, SMARCE1, CNOT1, TUBGCP6, EPHA3, PATZ1, USP24, KARS1, RND3, SEC31A, SRCAP, USP48, ITPR3, GOLGA4, SLC9A1, ACO2, EPN1, ANKRD50, MCC, CELF2, STIP1, SBF1,
RBM33, FBN1, TRAPPC8, PCNX1, SUSD6, ANK3, PHRF1, JMY, USP47, RAD50, CCT2, RASSF4, TMEM131, AKNA, SCYL1, DARS1, CRIM1, TMEM127, SMG6, TAF1L, SEC62, MYO1C, ACTR2, NTM, PPP4R3A,
MED6, ITGB4, MIDN, LRP1B, RBM6, RPS11, UBC, MYCBP2, CSMD3, RPL12, ABLIM1, DNAJA1, NRDC, IGF2BP3, RANBP2, POLR2A, CAMSAP1, PUM3, ARFGEF1, ARID4B, NAA35, COPS5, GSE1, SCD, KIF11,
FBXW11, LPXN, PRMT5, GTF2A1, RTN3, NAPA, WASHC4, TAOK1, ASAP1, MFN2, SDE2, NOP14, ARHGAP35, ROCK2, TPP2, TAF1D, SMC1A, ZNF827, ADNP, MIB1, MYO10, ADAM9, SEC61A1, BUB1B, POLR1A,
UGCG, CARS1, LZTR1, XPO6, HTT, AKIRIN1, KDM5B, RPS6KB1, MAN1A1, RANBP3, UBE2O, MMS22L, POLR3B, CLTC, EBF3, ZNRF3, HNRNPD, STK38, HUWE1, SOD2, PTK2, XPOT, HNRNPA3, TAF1B, SNRPD3,
TRIP12, CSTF3, HMGCR, GLG1, SAP130, ZNF462, TLN1, RBM15, CSNK1D, UNC5B, SPTAN1, CHMP4B, NCOR2, ERRFI1, NUP155, RAE1, EIF2S1, CDC5L, LRP5, MCMBP, SCARB1, CHMP4BP1, SWAP70, VCP, SCAF11,
NECTIN3, PAXBP1, KRR1, SNRPC, ANKLE2, PPP1R18, INPPL1, UBR2, CYLD, RPRD2, ARCN1, UBAP2, FBXO11, ANKHD1-EIF4EBP3, BCAS2, PLK1, SDHA, SLC25A25, ADGRL2, RAB6C, DNAJC11, DIPK1A, SPARC, CAMTA2, IARS1,
ARHGEF12, IRS2, GXYLT1, CRTC3, IFFO2, DDX42, EED, USP1, TBC1D14, PIK3CD, ANXA11, HELZ, BARD1, GSPT1, TTN, DNAJB6, MED1, EEF2, SESN2, SF3A1, PRDM10, SNRPB, DDX21, ITPK1, TUBGCP3,
PPP1CA, TRIM33, NEMF, ARL8B, ELF1, ERH, NUP210, KANSL1, PRKCD, ABCA1, RICTOR, ZNF217, EEF1A1P5, NCOA4, MSH3, IFFO1, HDAC4, B4GALT1, SMC3, PANK2, APPBP2, UBE2L5, TXNL1, EPHA2, ELL,
CLEC16A, DROSHA, POLD1, PUM1, BLTP2, PPP4R3B, SLC71A1, NUP62, PSMD1, AURKA, DIP2C, RRBP1, RPTOR, RPS3, DHX9, DAPK1, ECD, DENND4A, MAML3, UBE2L3, RAB6A, UHRF2, SLC20A1, HSPA5, ANP32B,
PCMTD1, RAB10, HERPUD1, CBLL2, FAT1, PIK3R3, CRNKL1, IWS1, TSPAN14, WNK2, SNRNP70, SMS, ZNF800, RNF145

Gene list: PMC7673741-aba6784 Data File S1.xlsx-CREEDS UP-Gene
Study: PMC7673741
